microRNA set: GO0060228 phosphatidylcholine sterol o acyltransferase activator activity
Species: Homo sapiens
Database: miEAA, miRWalk GO mature

microRNAs (1):
hsa-miR-335-5p
